Organism: Homo sapiens
Source: Harmonizome dataset DisGeNET Gene-Disease Associations
Set type: disease
Association: gene-disease associations curated from genetic association studies
Measurement: genetic association by data aggregation from genome-wide association and other genetic association studies

Genes (179):
ABCG2, ADM, AIF1, AKT1, ALB, ALK, AMACR, ANO1, APC, APOBEC3B, AR, ARF1, ASCL1, ASS1, AZIN2, B3GAT1, BCL2, BDNF, BECN1, BMP2, BRAF, CASP3, CAV1, CCDC6, CCND1,
CD200, CD274, CD34, CD44, CD79B, CDKN1A, CDKN1B, CDKN2A, CEACAM5, CGA, CHGA, CKAP4, CLDN4, CLU, COL11A2, CRP, CTLA4, CTNNB1, CXCL1, DEK, DLL3, DMBT1, DPEP1, DPT, DPYSL5,
DSC2, DSC3, E2F3, EGF, EGFR, ELK3, ENO2, EPHB1, EPO, ERBB2, ESR1, ETS1, FA2H, FH, FLI1, FLII, FN1, FOLR1, FOXA2, GADL1, GLI1, GLRX, GM2A, GPC3, GRIA2,
HDAC9, HIF1A, HMGB1, IDH2, IGF2BP3, IL13, IL4, IL5, IL6, INSM1, ISL1, KDR, KIT, KRAS, KRT20, LIAT1, LY96, MAP2, MAP2K7, MAX, MEN1, MMP7, MST1R, MTOR, MUC1,
MUC2, MYB, MYC, MYCN, NAPSA, NCAM1, NEUROD1, NKX2-1, NKX2-3, NOS3, NT5E, NTRK2, NTRK3, NUTM1, OR51E1, OTP, PARP1, PAX5, PAX6, PAX8, PCSK1, PCSK2, PDCD1, PDGFRA, PGRMC1,
PIK3CA, PIK3CB, PIK3CD, PIK3CG, PLAU, PMS2, POMC, PPP1R12A, PTEN, PTGER4, RB1, RET, RHBDF2, RNASET2, RPE65, SALL4, SATB2, SCGB1A1, SDHA, SDHAF2, SDHB, SDHC, SDHD, SELL, SHH,
SLC2A1, SLC6A2, SMARCA4, SMARCB1, SMUG1, SOX11, SOX2, SPP1, SQLE, SST, SYP, TACSTD2, TEAD2, TERT, TLR4, TMEM127, TMPRSS11A, TNF, TNFRSF25, TP53, TP63, TRAM1, TTF1, TYMS, UVRAG,
VEGFA, VHL, XBP1, ZBED1

Set: Carcinoma, Neuroendocrine
Link: https://www.disgenet.org/browser/0/1/0/C0206695
